Organism: Homo sapiens
Source: DSigDB
Evidence: kinase inhibitor profiling, Kinome Scan panel

Targets (2):
- MAP2K1 (mitogen-activated protein kinase kinase 1): Kd 120.0 nM
- MAP2K2 (mitogen-activated protein kinase kinase 2): Kd 370.0 nM

Compound: CI-1040
